# Respiratory system_CT1_club cell

Organism: Homo sapiens
Source: Harmonizome dataset HuBMAP ASCT+B Annotations
Set type: cell type
Association: gene-cell type associations from curated genetic association studies
Measurement: association by various assays and literature curation

Genes (8):
- CDH1 (cadherin 1)
- CYP2F1 (cytochrome P450 family 2 subfamily F member 1)
- ELF3 (E74 like ETS transcription factor 3)
- EPCAM (epithelial cell adhesion molecule)
- FXYD3 (FXYD domain containing ion transport regulator 3)
- SCGB1A1 (secretoglobin family 1A member 1)
- SCGB3A2 (secretoglobin family 3A member 2)
- TSPAN1 (tetraspanin 1)

Link: http://purl.obolibrary.org/obo/CL_0000158
